Organism: Homo sapiens
Source: Human Phenotype Ontology gene annotations

Genes with this phenotype in their diseases (79):
- STK11 (serine/threonine kinase 11): Peutz-Jeghers syndrome (ORPHA:2869, occasional)
- GTF2I (general transcription factor IIi): Williams syndrome (ORPHA:904, occasional)
- NCF1 (neutrophil cytosolic factor 1): Williams syndrome (ORPHA:904, occasional)
- CCND1 (cyclin D1): Von Hippel-Lindau disease (ORPHA:892, occasional); von Hippel-Lindau disease (OMIM:193300)
- COL4A1 (collagen type IV alpha 1 chain): HANAC syndrome (ORPHA:73229, frequent)
- APC (APC regulator of Wnt signaling pathway): Attenuated familial adenomatous polyposis (ORPHA:220460, occasional)
- PMM2 (phosphomannomutase 2): PMM2-CDG (ORPHA:79318, occasional)
- IFT172 (intraflagellar transport 172): Bardet-Biedl syndrome (ORPHA:110, occasional)
- FLNB (filamin B): Atelosteogenesis type I (ORPHA:1190, occasional)
- GTF2IRD2 (GTF2I repeat domain containing 2): Williams syndrome (ORPHA:904, occasional)
- OCRL (OCRL inositol polyphosphate-5-phosphatase): Oculocerebrorenal syndrome of Lowe (ORPHA:534, occasional)
- METTL27 (methyltransferase like 27): Williams syndrome (ORPHA:904, occasional)
- GTF2IRD1 (GTF2I repeat domain containing 1): Williams syndrome (ORPHA:904, occasional)
- BBS5 (Bardet-Biedl syndrome 5): Bardet-Biedl syndrome (ORPHA:110, occasional)
- IFT27 (intraflagellar transport 27): Bardet-Biedl syndrome (ORPHA:110, occasional)
- CEP19 (centrosomal protein 19): Bardet-Biedl syndrome (ORPHA:110, occasional)
- DACT1 (dishevelled binding antagonist of beta catenin 1): Townes-Brocks syndrome (ORPHA:857, occasional)
- ELN (elastin): Williams syndrome (ORPHA:904, occasional)
- ALG8 (ALG8 alpha-1,3-glucosyltransferase): Isolated polycystic liver disease (ORPHA:2924, frequent)
- LIMK1 (LIM domain kinase 1): Williams syndrome (ORPHA:904, occasional)
- TSC2 (TSC complex subunit 2): Lymphangioleiomyomatosis (ORPHA:538, occasional)
- SCLT1 (sodium channel and clathrin linker 1): Bardet-Biedl syndrome (ORPHA:110, occasional)
- RFC2 (replication factor C subunit 2): Williams syndrome (ORPHA:904, occasional)
- MKS1 (MKS transition zone complex subunit 1): Bardet-Biedl syndrome (ORPHA:110, occasional)
- BBS7 (Bardet-Biedl syndrome 7): Bardet-Biedl syndrome (ORPHA:110, occasional)
- SEC24C (SEC24 homolog C, COPII component): 22q11.2 deletion syndrome (ORPHA:567, occasional)
- NOTCH2 (notch receptor 2): Hajdu-Cheney syndrome (ORPHA:955, occasional)
- WDPCP (WD repeat containing planar cell polarity effector): Bardet-Biedl syndrome (ORPHA:110, occasional)
- SALL1 (spalt like transcription factor 1): Townes-Brocks syndrome (ORPHA:857, occasional)
- PKD2 (polycystin 2, transient receptor potential cation channel): polycystic kidney disease 2 (OMIM:613095, 1/1)
- CLIP2 (CAP-Gly domain containing linker protein 2): Williams syndrome (ORPHA:904, occasional)
- TSC1 (TSC complex subunit 1): Lymphangioleiomyomatosis (ORPHA:538, occasional)
- PRKCSH (PRKCSH beta subunit of glucosidase II): Isolated polycystic liver disease (ORPHA:2924, frequent)
- BUD23 (BUD23 rRNA methyltransferase and ribosome maturation factor): Williams syndrome (ORPHA:904, occasional)
- DNAJC30 (DnaJ heat shock protein family (Hsp40) member C30): Williams syndrome (ORPHA:904, occasional)
- BMPER (BMP binding endothelial regulator): Diaphanospondylodysostosis (ORPHA:66637, very frequent)
- TBL2 (transducin beta like 2): Williams syndrome (ORPHA:904, occasional)
- BAZ1B (bromodomain adjacent to zinc finger domain 1B): Williams syndrome (ORPHA:904, occasional)
- HIRA (histone cell cycle regulator): 22q11.2 deletion syndrome (ORPHA:567, occasional)
- BBS10 (Bardet-Biedl syndrome 10): Bardet-Biedl syndrome (ORPHA:110, occasional)
- CEP290 (centrosomal protein 290): Bardet-Biedl syndrome (ORPHA:110, occasional)
- BBS12 (Bardet-Biedl syndrome 12): Bardet-Biedl syndrome (ORPHA:110, occasional)
- COL4A3 (collagen type IV alpha 3 chain): Autosomal dominant Alport syndrome (ORPHA:88918, frequent)
- SEC63 (SEC63 protein translocation regulator): Isolated polycystic liver disease (ORPHA:2924, frequent)
- VHL (von Hippel-Lindau tumor suppressor): Von Hippel-Lindau disease (ORPHA:892, occasional); von Hippel-Lindau disease (OMIM:193300)
- BBS9 (Bardet-Biedl syndrome 9): Bardet-Biedl syndrome (ORPHA:110, occasional)
- CFAP418 (cilia and flagella associated protein 418): Bardet-Biedl syndrome (ORPHA:110, occasional)
- PEX13 (peroxisomal biogenesis factor 13): peroxisome biogenesis disorder 11A (Zellweger) (OMIM:614883)
- IFT74 (intraflagellar transport 74): Bardet-Biedl syndrome (ORPHA:110, occasional)
- TBX1 (T-box transcription factor 1): 22q11.2 deletion syndrome (ORPHA:567, occasional)
- SCAPER (S-phase cyclin A associated protein in the ER): Bardet-Biedl syndrome (ORPHA:110, occasional)
- EXTL3 (exostosin like glycosyltransferase 3): immunoskeletal dysplasia with neurodevelopmental abnormalities (OMIM:617425, 1/2)
- EIF4H (eukaryotic translation initiation factor 4H): Williams syndrome (ORPHA:904, occasional)
- ALG5 (ALG5 dolichyl-phosphate beta-glucosyltransferase): polycystic kidney disease 7 (OMIM:620056, 16/17)
- TMEM270 (transmembrane protein 270): Williams syndrome (ORPHA:904, occasional)
- LZTFL1 (leucine zipper transcription factor like 1): Bardet-Biedl syndrome (ORPHA:110, occasional)
- COMT (catechol-O-methyltransferase): 22q11.2 deletion syndrome (ORPHA:567, occasional)
- JMJD1C (jumonji domain containing 1C): 22q11.2 deletion syndrome (ORPHA:567, occasional)
- ARL6 (ARF like GTPase 6): Bardet-Biedl syndrome (ORPHA:110, occasional)
- BBS1 (Bardet-Biedl syndrome 1): Bardet-Biedl syndrome (ORPHA:110, occasional)
- BBS2 (Bardet-Biedl syndrome 2): Bardet-Biedl syndrome (ORPHA:110, occasional)
- SDCCAG8 (SHH signaling and ciliogenesis regulator SDCCAG8): Bardet-Biedl syndrome (ORPHA:110, occasional)
- VPS37D (VPS37D subunit of ESCRT-I): Williams syndrome (ORPHA:904, occasional)
- NPHP1 (nephrocystin 1): Bardet-Biedl syndrome (ORPHA:110, occasional)
- MKKS (MKKS centrosomal shuttling protein): Bardet-Biedl syndrome (ORPHA:110, occasional)
- ARVCF (ARVCF delta catenin family member): 22q11.2 deletion syndrome (ORPHA:567, occasional)
- DHX16 (DEAH-box helicase 16): neuromuscular disease and ocular or auditory anomalies with or without seizures (OMIM:618733, 1/4)
- FKBP6 (FKBP prolyl isomerase family member 6 (inactive)): Williams syndrome (ORPHA:904, occasional)
- UFD1 (ubiquitin recognition factor in ER associated degradation 1): 22q11.2 deletion syndrome (ORPHA:567, occasional)
- TTC8 (tetratricopeptide repeat domain 8): Bardet-Biedl syndrome (ORPHA:110, occasional)
- STX1A (syntaxin 1A): Williams syndrome (ORPHA:904, occasional)
- LRP5 (LDL receptor related protein 5): Isolated polycystic liver disease (ORPHA:2924, frequent)
- BBS4 (Bardet-Biedl syndrome 4): Bardet-Biedl syndrome (ORPHA:110, occasional)
- COL4A5 (collagen type IV alpha 5 chain): X-linked Alport syndrome (ORPHA:88917, frequent)
- GP1BB (glycoprotein Ib platelet subunit beta): 22q11.2 deletion syndrome (ORPHA:567, occasional)
- TRIM32 (tripartite motif containing 32): Bardet-Biedl syndrome (ORPHA:110, occasional)
- BBIP1 (BBSome interacting protein 1): Bardet-Biedl syndrome (ORPHA:110, occasional)
- RREB1 (ras responsive element binding protein 1): 22q11.2 deletion syndrome (ORPHA:567, occasional)
- COL4A4 (collagen type IV alpha 4 chain): Autosomal dominant Alport syndrome (ORPHA:88918, frequent)

Phenotype: Multiple renal cysts
The presence of many cysts in the kidney.
Identifier: HP:0005562
Synonyms: Multiple kidney cysts
Parent terms: is a Renal cyst
